Organism: Homo sapiens
Source: miEAA, GO Annotations indirect mature

microRNAs (423):
hsa-miR-372-5p hsa-miR-6509-5p hsa-miR-5010-5p hsa-miR-4306 hsa-miR-7852-3p hsa-miR-6502-3p hsa-miR-548bb-5p hsa-miR-6848-5p hsa-miR-4447 hsa-miR-4663 hsa-miR-4528 hsa-miR-371b-5p hsa-miR-4276 hsa-miR-668-3p hsa-miR-3666 hsa-miR-7847-3p hsa-miR-302c-3p hsa-miR-4699-3p hsa-miR-1-3p hsa-miR-548h-3p hsa-miR-296-3p hsa-miR-3916 hsa-miR-548z hsa-miR-4707-3p hsa-miR-744-5p
hsa-miR-1321 hsa-miR-3684 hsa-miR-520b-3p hsa-miR-6883-5p hsa-miR-3136-3p hsa-miR-194-3p hsa-miR-6879-5p hsa-miR-378a-3p hsa-miR-548j-5p hsa-miR-548a-5p hsa-miR-372-3p hsa-miR-17-5p hsa-miR-132-3p hsa-miR-148a-5p hsa-miR-744-3p hsa-miR-1206 hsa-miR-6780a-3p hsa-miR-548x-3p hsa-miR-3662 hsa-miR-377-5p hsa-miR-1277-5p hsa-miR-6754-5p hsa-miR-7843-5p hsa-miR-302b-3p hsa-miR-4289
hsa-miR-3156-3p hsa-miR-10a-3p hsa-miR-3674 hsa-miR-3616-3p hsa-miR-376c-3p hsa-miR-548am-5p hsa-miR-5692c hsa-miR-627-3p hsa-miR-6126 hsa-miR-4641 hsa-miR-548ak hsa-miR-1227-3p hsa-miR-5582-5p hsa-miR-301b-3p hsa-miR-548aa hsa-miR-1470 hsa-miR-186-3p hsa-miR-6806-5p hsa-miR-185-5p hsa-miR-16-5p hsa-miR-1910-3p hsa-miR-7151-3p hsa-miR-671-5p hsa-miR-6878-5p hsa-miR-548d-5p
hsa-miR-5192 hsa-miR-6788-5p hsa-miR-30c-1-3p hsa-miR-548ab hsa-miR-526b-5p hsa-miR-6803-5p hsa-miR-5688 hsa-miR-4423-3p hsa-miR-891a-3p hsa-miR-30b-5p hsa-miR-3185 hsa-miR-130b-3p hsa-miR-548as-5p hsa-miR-4796-3p hsa-miR-4665-5p hsa-miR-6083 hsa-miR-548w hsa-miR-7155-3p hsa-miR-644a hsa-miR-581 hsa-miR-3160-5p hsa-miR-450a-2-3p hsa-miR-3942-3p hsa-miR-373-3p hsa-miR-6783-5p
hsa-miR-3163 hsa-miR-3177-5p hsa-miR-18a-3p hsa-miR-10a-5p hsa-miR-374b-5p hsa-miR-2681-5p hsa-miR-6733-5p hsa-miR-3180-3p hsa-miR-32-3p hsa-miR-1252-5p hsa-miR-1538 hsa-miR-424-5p hsa-miR-4728-5p hsa-miR-302a-3p hsa-miR-124-3p hsa-miR-520d-3p hsa-miR-21-5p hsa-let-7g-3p hsa-miR-4697-5p hsa-miR-4740-3p hsa-miR-7-5p hsa-miR-6807-5p hsa-miR-1275 hsa-miR-6833-5p hsa-miR-1233-5p
hsa-miR-8052 hsa-miR-559 hsa-miR-5011-5p hsa-miR-6846-5p hsa-miR-939-5p hsa-miR-410-3p hsa-miR-371a-5p hsa-miR-885-3p hsa-miR-3609 hsa-miR-6799-3p hsa-miR-6816-5p hsa-miR-1238-3p hsa-miR-526b-3p hsa-miR-4745-3p hsa-miR-24-3p hsa-miR-4441 hsa-let-7b-5p hsa-miR-592 hsa-miR-4755-5p hsa-miR-19b-2-5p hsa-miR-548ae-5p hsa-miR-557 hsa-miR-4295 hsa-miR-1288-5p hsa-miR-3974
hsa-miR-548i hsa-miR-6763-5p hsa-miR-495-3p hsa-miR-548ap-5p hsa-miR-3911 hsa-miR-577 hsa-miR-4752 hsa-miR-5680 hsa-miR-3977 hsa-miR-493-3p hsa-miR-373-5p hsa-miR-1296-3p hsa-miR-4516 hsa-miR-6747-3p hsa-miR-3139 hsa-miR-597-5p hsa-miR-6124 hsa-miR-223-5p hsa-miR-6858-5p hsa-miR-450b-5p hsa-miR-663b hsa-miR-15a-5p hsa-miR-30a-3p hsa-miR-4762-5p hsa-miR-6752-3p
hsa-let-7f-5p hsa-miR-6516-3p hsa-miR-106b-5p hsa-miR-6499-3p hsa-miR-548bb-3p hsa-miR-423-5p hsa-miR-375-3p hsa-miR-765 hsa-miR-501-5p hsa-miR-1291 hsa-miR-19a-3p hsa-miR-6751-5p hsa-miR-302d-3p hsa-miR-548b-5p hsa-miR-3622a-5p hsa-miR-944 hsa-miR-3196 hsa-miR-4728-3p hsa-miR-548t-3p hsa-miR-5692b hsa-miR-511-3p hsa-miR-548d-3p hsa-miR-1255a hsa-miR-1260a hsa-miR-760
hsa-miR-8085 hsa-miR-500b-5p hsa-miR-4258 hsa-miR-130a-3p hsa-miR-4450 hsa-miR-4257 hsa-miR-4436b-3p hsa-miR-1253 hsa-miR-4525 hsa-miR-339-5p hsa-miR-4279 hsa-miR-4476 hsa-miR-548ac hsa-miR-3668 hsa-miR-520a-3p hsa-miR-147a hsa-miR-19b-1-5p hsa-miR-2467-3p hsa-miR-122-3p hsa-miR-5196-5p hsa-miR-510-3p hsa-miR-670-3p hsa-miR-5703 hsa-miR-3619-5p hsa-miR-15b-3p
hsa-miR-3150a-3p hsa-miR-5006-3p hsa-miR-26a-5p hsa-miR-15b-5p hsa-miR-548c-5p hsa-miR-34c-3p hsa-miR-548ap-3p hsa-miR-3119 hsa-miR-7106-5p hsa-miR-6778-3p hsa-miR-6859-5p hsa-miR-548j-3p hsa-miR-4678 hsa-miR-761 hsa-miR-222-3p hsa-miR-3613-3p hsa-miR-302e hsa-miR-548ay-5p hsa-miR-19b-3p hsa-miR-4519 hsa-miR-6785-5p hsa-miR-4739 hsa-miR-4632-5p hsa-miR-7-1-3p hsa-miR-4738-3p
hsa-miR-3924 hsa-miR-3190-3p hsa-miR-125b-5p hsa-miR-548o-5p hsa-miR-6770-5p hsa-miR-3621 hsa-miR-574-5p hsa-miR-3714 hsa-miR-651-3p hsa-miR-7113-3p hsa-miR-4644 hsa-miR-3179 hsa-miR-155-5p hsa-miR-4469 hsa-miR-188-3p hsa-let-7a-2-3p hsa-miR-145-3p hsa-miR-8084 hsa-miR-616-5p hsa-miR-4797-5p hsa-miR-365a-5p hsa-miR-6864-5p hsa-miR-519d-3p hsa-miR-3150b-3p hsa-miR-6876-5p
hsa-miR-181a-5p hsa-miR-487b-3p hsa-miR-6826-5p hsa-miR-583 hsa-miR-548ae-3p hsa-miR-98-5p hsa-miR-214-3p hsa-miR-20b-5p hsa-miR-4784 hsa-miR-4531 hsa-miR-6778-5p hsa-miR-103a-3p hsa-miR-6739-5p hsa-miR-548aq-5p hsa-miR-6731-5p hsa-miR-186-5p hsa-miR-4722-3p hsa-miR-520f-3p hsa-miR-3202 hsa-miR-149-3p hsa-miR-6775-3p hsa-miR-770-5p hsa-miR-548y hsa-miR-3688-5p hsa-miR-3184-5p
hsa-miR-7160-5p hsa-miR-6735-5p hsa-miR-1255b-5p hsa-miR-4260 hsa-miR-382-3p hsa-miR-4301 hsa-miR-28-5p hsa-miR-483-3p hsa-miR-598-3p hsa-miR-4302 hsa-miR-6505-3p hsa-miR-6077 hsa-miR-6789-3p hsa-miR-297 hsa-miR-922 hsa-miR-6825-5p hsa-miR-6867-5p hsa-miR-4438 hsa-miR-1247-3p hsa-miR-1976 hsa-miR-1237-5p hsa-miR-877-5p hsa-miR-548h-5p hsa-miR-454-3p hsa-miR-148a-3p
hsa-miR-1260b hsa-miR-370-5p hsa-miR-20a-5p hsa-miR-92a-3p hsa-miR-6727-3p hsa-miR-567 hsa-miR-5002-3p hsa-miR-548ah-5p hsa-miR-3650 hsa-miR-4328 hsa-miR-331-5p hsa-miR-507 hsa-miR-548au-5p hsa-miR-6847-5p hsa-miR-3646 hsa-miR-4689 hsa-miR-4434 hsa-miR-106a-5p hsa-miR-1343-5p hsa-miR-7111-3p hsa-miR-204-5p hsa-miR-7109-5p hsa-miR-5197-3p hsa-miR-548aj-3p hsa-miR-520e-3p
hsa-miR-4747-5p hsa-miR-369-3p hsa-miR-5692a hsa-miR-1301-3p hsa-miR-7-2-3p hsa-miR-6086 hsa-miR-4789-3p hsa-miR-6740-5p hsa-miR-301a-3p hsa-miR-5582-3p hsa-miR-152-3p hsa-miR-5000-5p hsa-miR-4472 hsa-miR-92a-2-5p hsa-miR-3173-5p hsa-miR-4733-5p hsa-miR-521 hsa-miR-7162-3p hsa-miR-7106-3p hsa-miR-548am-3p hsa-miR-190a-3p hsa-miR-1193 hsa-miR-4270 hsa-miR-4488 hsa-miR-19a-5p
hsa-miR-3125 hsa-miR-365b-5p hsa-miR-3121-5p hsa-miR-8077 hsa-miR-4463 hsa-miR-362-5p hsa-miR-8485 hsa-miR-497-5p hsa-miR-4291 hsa-miR-4446-5p hsa-miR-708-5p hsa-miR-335-5p hsa-miR-6793-3p hsa-miR-3153 hsa-miR-4635 hsa-miR-6511a-5p hsa-miR-548ad-5p hsa-miR-7156-3p hsa-miR-548ah-3p hsa-miR-26b-5p hsa-miR-548ar-5p hsa-miR-3180 hsa-miR-617 hsa-miR-93-5p hsa-miR-1292-3p
hsa-miR-625-5p hsa-miR-520c-3p hsa-miR-6134 hsa-miR-3680-3p hsa-miR-5572 hsa-miR-5584-3p hsa-miR-195-5p hsa-miR-491-5p hsa-miR-4795-5p hsa-miR-197-3p hsa-miR-374a-5p hsa-miR-181c-5p hsa-miR-324-5p hsa-miR-6838-5p hsa-miR-148b-3p hsa-miR-548aq-3p hsa-miR-328-3p hsa-miR-655-5p hsa-miR-4667-3p hsa-miR-30c-2-3p hsa-miR-6082 hsa-miR-3199 hsa-miR-4756-5p

microRNA set: dendrite morphogenesis (GO:0048813)
